# Complex Partial Seizures

Organism: Homo sapiens
Source: Harmonizome dataset DisGeNET Gene-Disease Associations
Set type: disease
Association: gene-disease associations curated from genetic association studies
Measurement: genetic association by data aggregation from genome-wide association and other genetic association studies

Genes (140):
SLC30A1 PDYN CAT GHRL MTOR POGZ GABRA5 CNNM2 SYN2 SOD2 CLU ADRA1B CHRNB4 PAM STX1B SIGMAR1 STXBP1 CDKL5 RELN NRP2 ARHGEF9 SST SLC6A1 POLG TCF4
CNR1 NOS2 FAAH IDH2 APOE GABRD HTR1A CYP11A1 BCHE EPM2A FOXG1 GAMT GAL CCK DRD1 ERCC1 KCNA2 ACAT1 SLC1A1 GAD2 NHLRC1 PRKCD ALPL NPY APEX1
PCDH19 GABRG2 LETM1 TSC1 ATXN10 BCL2 ACSF3 TBC1D24 IMPA1 IL1B PNKP CACNA1D APOBEC1 SCN1A ABAT CHRNA7 PTGS2 IFNB1 FIG4 ALAD CRIPT HTR1B OPRK1 IL2RA SCN9A
VIM CHRNA3 TBCD MICAL1 CHRNA4 SCN2A GRIK1 REST IL7R LEP LGI1 ISG20 DRD3 FOS SLC6A2 OPRM1 PIGM PVALB NGF CLCN4 MPDZ GNB1 MIB1 OXT TRH
SLC17A7 ABCB1 KCNJ11 SCN1B PNPLA8 ADGRV1 ACHE SLC8A3 ADCYAP1 TSC2 VPS11 ADORA2A ABCC2 RBFOX1 SLC8A1 SLC2A1 INS SLC12A5 MT3 MECP2 HCN1 SSTR2 KCNQ2 FGF2 CRH
PLPPR1 GNB3 CHRNA5 DRD2 POMC NGFR IL6 CHAT CLN8 AGT ATP7A GABRA1 BDNF NOS1 CHRM1

Link: https://www.disgenet.org/browser/0/1/0/C0149958
